# ATP9B

Organism: Homo sapiens
Source: miEAA, NPInter mature

microRNAs (3):
- hsa-miR-1246
- hsa-miR-1976
- hsa-miR-21-3p
